Organism: Gallus gallus
Source: Gene Ontology annotations
Aspect: biological process
Evidence codes: IBA biological aspect of ancestor; IEA electronic annotation; ISS sequence or structural similarity

Genes annotated directly (2):
- SLC16A12 (solute carrier family 16 member 12): involved in, IBA; IEA
- SLC16A9 (solute carrier family 16 member 9): involved in, ISS

GO term: creatine transmembrane transport
The directed movement of creatine across a membrane.
Identifier: GO:0015881
Parent terms: is a monocarboxylic acid transport; is a modified amino acid transport; is a carboxylic acid transmembrane transport
